gated channel activity
Schizosaccharomyces pombe, Gene Ontology annotations

Enables the transmembrane transfer of a solute by a channel that opens in response to a specific stimulus.

Identifier: GO:0022836
Parent terms: is a channel activity
Child terms with annotated genes: mechanosensitive monoatomic ion channel activity (5); voltage-gated channel activity (3); ligand-gated channel activity (3)
Aspect: molecular function
Evidence codes: IEA electronic annotation

Genes annotated directly (1):
- cch1 (calcium channel protein Cch1): enables, IEA

Further genes annotated to more specific terms (9):
- rsn1 (Ca(2+) transporter Rsn1)
- SPOM_SPBC1652.02 (APC amino acid transporter)
- msy1 (MS ion channel protein 1)
- pkd2 (plasma membrane TRP-like calcium ion channel Pkd2)
- por1 (voltage-dependent anion channel protein)
- SPOM_SPBC19C7.11 (ClC chloride channel)
- SPOM_SPAC2G11.09 (Ca(2+) transporter)
- msy2 (MS ion channel protein 2)
- SPOM_SPAC24H6.13 (Ca(2+) transporter)
